Organism: Homo sapiens
Source: Gene Ontology annotations
Aspect: biological process
Evidence codes: IBA biological aspect of ancestor; IDA direct assay; IMP mutant phenotype

Genes annotated directly (12):
- RAB33B (RAB33B, member RAS oncogene family): involved in, IMP PMID:23042644
- AKAP9 (A-kinase anchoring protein 9): involved in, IDA PMID:27666745
- STX5 (syntaxin 5): involved in, IDA PMID:16081076
- CAMSAP3 (calmodulin regulated spectrin associated protein family member 3): involved in, IDA PMID:28089391
- USP6NL (USP6 N-terminal like): involved in, IMP PMID:17562788
- EHD3 (EH domain containing 3): involved in, IMP PMID:19139087
- PDE4DIP (phosphodiesterase 4D interacting protein): involved in, IDA PMID:27666745; IBA
- RAB43 (RAB43, member RAS oncogene family): involved in, IMP PMID:18664496
- ARMH3 (armadillo like helical domain containing 3): involved in, IMP PMID:31519766
- RBSN (rabenosyn, RAB effector): involved in, IMP PMID:19139087
- STX18 (syntaxin 18): involved in, IMP PMID:19401338
- CAMSAP2 (calmodulin regulated spectrin associated protein family member 2): involved in, IDA PMID:27666745

Shown not to apply (1):
- MYO5A (myosin VA): involved in, IMP PMID:24006491

Further genes annotated to more specific terms (4):
MAPK1, MAP2K2, MAPK3, MAP2K1

GO term: regulation of Golgi organization
Any process that modulates the frequency, rate or extent of Golgi organization.
Identifier: GO:1903358
Synonyms: regulation of Golgi organisation
Parent terms: is a regulation of organelle organization
Regulates: regulates Golgi organization
Child terms with annotated genes: regulation of Golgi inheritance (4)
